Set: MP:0010398 decreased liver glycogen level
Species: Mus musculus
Database: Enrichr library MGI Mammalian Phenotype 2017
Set type: genes associated with a phenotype

Genes (18):
Abcg2 Bcs1l Cav1 Dnajb9 Epm2aip1 Fabp3 Gbe1 Gys2 Il6st Klf15 Lmna Mark3 Mir122 Opa3 Osmr Pik3c2g Plau Prkab2
